Organism: Sus scrofa
Source: Gene Ontology annotations
Aspect: molecular function
Evidence codes: IBA biological aspect of ancestor; IEA electronic annotation; ISS sequence or structural similarity

Genes annotated directly (7):
- DUSP10: enables, IEA
- DUSP13B: enables, IBA
- DUSP26: enables, IBA
- DUSP29: enables, IBA; IEA; ISS
- DUSP3: enables, IBA; IEA
- DUSP4: enables, IEA
- STYXL2 (serine/threonine/tyrosine interacting like 2): enables, IBA

Further genes annotated to more specific terms (12):
DUSP6, PPA1, DUSP8, DUSP9, DUSP5, DUSP2, DUSP14, DUSP18, POC1A, DUSP1, F1RWZ8, DUSP16

GO term: MAP kinase phosphatase activity
Catalysis of the reaction: a phosphorylated MAP kinase + H2O = a MAP kinase + phosphate.
Identifier: GO:0033549
Synonyms: MAPK phosphatase activity
Parent terms: is a phosphoprotein phosphatase activity
Child terms with annotated genes: MAP kinase tyrosine/serine/threonine phosphatase activity (13); MAP kinase tyrosine phosphatase activity (6); MAP kinase serine/threonine phosphatase activity (2)
